Organism: Homo sapiens
Source: Harmonizome dataset GO Biological Process Annotations 2015
Set type: biological process

Genes (44):
GSTA1 GSTA3 GSTZ1 GLRX2 GGT6 SOD2 GGT5 GGT7 GSTA2 GCLM DPEP1 GSTK1 SOD1 GPX1 GSTP1 GLO1 ETHE1 MGST2 GSR CTNS G6PD GSTM3 NAT8 GSTM4 ALDH5A1
GSTA5 GSTM1 GGCT GSTM2 HAGH GSTT1 CNDP2 GPX4 GCLC OPLAH MGST1 IDH1 GGTLC1 GSS GSTM5 GGT1 GSTA4 PNKD GGTLC2

Gene set: glutathione metabolic process
The chemical reactions and pathways involving glutathione, the tripeptide glutamylcysteinylglycine, which acts as a coenzyme for some enzymes and as an antioxidant in the protection of sulfhydryl groups in enzymes and other proteins; it has a specific role in the reduction of hydrogen peroxide (H2O2) and oxidized ascorbate, and it participates in the gamma-glutamyl cycle. (Gene Ontology, GO_0006749)
Link: http://amigo.geneontology.org/amigo/term/GO:0006749
